CAMTA1 (calmodulin binding transcription activator 1)
Homo sapiens, ChEA3 tissue library, prostate

Content: genes co-expressed with the factor in samples of this tissue

Co-expressed genes (300):
LAMTOR5 ZNF691 SVBP CZIB PPM1J DRAM2 TRAPPC3 KYAT3 GTF2B OSCP1 ANKRD13C-DT RP4-635E18.9 GPX7 TMEM35B ZMYND12 LSM10 RP5-1052I5.2 TNNI3K KTI12 CD58 GIPC2 FAM167B ANO7L1 SMIM1 CALML6
EXTL1 FAAHP1 CPLANE2 KDF1 RHCE PERM1 SPAG17 CCDC17 PLA2G5 TRNAU1AP DIRAS3 ABCA4 CYP4Z1 MMEL1 ATXN7L2 TFAP2E GFI1 RPS15AP10 CIROZ HCRTR1 PLPPR4 EVA1B TEKT2 AKR7A3 BEST4
RBP7 TMIGD3 CFAP276 CCDC163 SPATA1 IL23R KIF17 EFCAB7 FAM229A GPATCH3 TLCD4-RWDD3 RP11-244H3.4 ANKRD65 ZNF593 FTH1P1 ST3GAL3 PPCS AKR7L RHBDL2 TEX38 GPR61 ZFP69 DMBX1 BMP8A HES5
GPR3 PPIH PEF1 ZFP69B FNDC5 PARS2 RP11-58A11.2 RP5-864K19.6 ATG4C RP11-490K7.4 ARMH1 TAL1 TMEM50A TBX15 NFYC TRMT13 C1QTNF12 IFT25 DIO1 VAMP3 TSSK3 RP11-767N6.2 SYT6 COL24A1 KCNA3
ADPRS CD101 UBL4B SLC45A1 IL12RB2 KANK4 TAFA3 ST6GALNAC3 RP4-740C4.5 RAB42 CFAP57 MIIP ADORA3 FOXO6 RSPO1 NPPA BDKRB1 ELOCP19 MYCL STX12 PITHD1 PRDM16 DYNLT4 FAM43B C1orf50
DISP3 AMIGO1 WNT4 ZSCAN20 SNX7 DIPK1A TOE1 SYPL2 CENPS-CORT C1orf122 AC008759.1 UBE2FP3 RP11-486B10.4 TRIT1 MUTYH FAM110D BEND5 SLC30A2 MECR ZNF683 CD164L2 CLCNKA AP4B1 SLC66A1 RWDD3
CORT TXNDC12 EXO5 TEX46 LURAP1 ATP6V0B MICOS10 TRIM45 SYF2 EPHX4 YIPF1 HMGCL LDLRAD2 CCDC24 BCL2L15 PIGV FUCA1 PPIEL RP5-1056L3.3 ZNF684 OXCT2 UBXN10 TMEM39B NECAP2 GJA4
TNFRSF4 GABRD EIF2B3 BMP8B C1orf52 DCDC2B RP11-465B22.3 CYB561D1 FCN3 TAF12 SLC25A34 KCNA2 C1QA CNKSR1 STXBP3 ZSWIM5 SPOCD1 GJA9 CSMD2 MDS2 ZNF215 ERICH3 CHD5 VTCN1 DENND2D
OVGP1 MASP2 SLC1A7 WDR47 PLEKHN1 FHL3 FPGT FRRS1 CFL1P6 MFAP2 BCAS2 S1PR1 MMP23B HENMT1 SCNN1D SMIM12 AK5 PANK4 TTC4 C1orf216 AUNIP BCL10 TMEM61 SLC24A2 TMEM222
TMEM240 DNAJC6 LZIC MTMR9LP CASP9 PLA2G2D MAGOH IAPP ZMYM6 CFAP144 TRIM62 TP73 CYP2J2 C1QC RNF220 MST1P2 ZBTB17 XKR8 CCDC28B YRDC C1orf174 PTPN22 LCK RPL11 ZBTB48
SLC2A7 RSBN1 CASS4 FAM169BP GRIK3 FPGT-TNNI3K PPIE RTCA SNIP1 LRRC42 MCOLN2 C1orf162 IL22RA1 DDX11L9 TNFRSF8 THAP3 TMEM167B CTRC TMEM51 ST7L MED8 MTF2 TAS1R3 PDIK1L CENPS
C1orf210 TTC22 AC090154.1 C16orf95 PHF13 PLA2G2F RER1 EPHA8 GPBP1L1 PAFAH2 AGMAT PGBD5 RP11-345P4.6 DCLRE1B AKR7A2 DDX20 OLFML3 LEPROT SELENOF NDUFS5 PSMA5 MTFR1L UBE2J2 C1orf159 SLC6A17
